Yaba monkey tumor virus 87R
Homo sapiens, Enrichr library Virus-Host PPI P-HIPSTer 2020

Set type: human proteins that interact, or are predicted to interact, with a virus or viral protein
Resource: http://phipster.org/

Genes (43):
- ADRB2 (adrenoceptor beta 2)
- APP (amyloid beta precursor protein)
- ATM (ATM serine/threonine kinase)
- B2M (beta-2-microglobulin)
- BAG3 (BAG cochaperone 3)
- BRCA1 (BRCA1 DNA repair associated)
- CD8A (CD8 subunit alpha)
- CSNK2A1 (casein kinase 2 alpha 1)
- CTNNB1 (catenin beta 1)
- ELAVL1 (ELAV like RNA binding protein 1)
- EZR (ezrin)
- FN1 (fibronectin 1)
- GRB2 (growth factor receptor bound protein 2)
- GRK2 (G protein-coupled receptor kinase 2)
- HLA-DMA (major histocompatibility complex, class II, DM alpha)
- HLA-DQA1 (major histocompatibility complex, class II, DQ alpha 1)
- HLA-DQA2 (major histocompatibility complex, class II, DQ alpha 2)
- HLA-DRA (major histocompatibility complex, class II, DR alpha)
- LILRB1 (leukocyte immunoglobulin like receptor B1)
- MSN (moesin)
- NAA50 (N-alpha-acetyltransferase 50, NatE catalytic subunit)
- NAA60 (N-alpha-acetyltransferase 60, NatF catalytic subunit)
- NUDT1 (nudix hydrolase 1)
- NUDT16 (nudix hydrolase 16)
- PFAS (phosphoribosylformylglycinamidine synthase)
- RAD23B (RAD23 nucleotide excision repair protein B)
- SFN (stratifin)
- SQSTM1 (sequestosome 1)
- SRC (SRC proto-oncogene, non-receptor tyrosine kinase)
- STAT1 (signal transducer and activator of transcription 1)
- STAT3 (signal transducer and activator of transcription 3)
- SUMO1 (small ubiquitin like modifier 1)
- SUMO2 (small ubiquitin like modifier 2)
- TUBA1A (tubulin alpha 1a)
- UBC (ubiquitin C)
- UBD (ubiquitin like modifier D)
- VCAM1 (vascular cell adhesion molecule 1)
- YWHAB (tyrosine 3-monooxygenase/tryptophan 5-monooxygenase activation protein beta)
- YWHAE (tyrosine 3-monooxygenase/tryptophan 5-monooxygenase activation protein epsilon)
- YWHAG (tyrosine 3-monooxygenase/tryptophan 5-monooxygenase activation protein gamma)
- YWHAH (tyrosine 3-monooxygenase/tryptophan 5-monooxygenase activation protein eta)
- YWHAQ (tyrosine 3-monooxygenase/tryptophan 5-monooxygenase activation protein theta)
- YWHAZ (tyrosine 3-monooxygenase/tryptophan 5-monooxygenase activation protein zeta)
